Organism: Homo sapiens
Source: Harmonizome dataset DISEASES Text-mining Gene-Disease Association Evidence Scores 2025
Set type: disease
Association: gene-disease associations from automated text-mining of biomedical literature
Measurement: association by text-mining

Genes (419):
NF1 NF2 CD34 RASA1 SOX10 SPRED1 KIT SUZ12 NFIC CDKN2A TP53 CD99 CD99L2 SMARCB1 NPHS1 ENO2 LZTR1 BRAF MTOR PDGFRA MAP2K1 ANO1 CALB2 KITLG AKT1
NRG1 ADAP2 PTEN HRAS GFAP EGFR NRAS PTPN11 UTP6 S100B CALD1 SYP TCHP CD68 B3GAT1 EGR2 SOS1 RET PIK3CA STAT6 SDHD MYOG TLE1 LRRC37B EVI2A
MDM2 NAB2 KRAS CREB3L2 TSC2 CTNNB1 MITF SDHB PDGFRB EWSR1 PIK3CG NGFR PECAM1 CLDN7 PIK3CD ATRX PIK3CB CLDN1 PRKAR1A EVI2B NCAM1 CRLF3 CDK4 CDKN2B NTRK1
COPRS BCL2 CNP KIAA1549 MEN1 RRAS2 SSX2 ERBB2 PRSS56 SHOC2 RASA2 MRAS MUC4 MSH6 CHGA UQCC2 GAP43 RAF1 H3-3B TMEM127 RRAS SLC2A1 FABP7 PAX3 SPRED3
EGF RAB11FIP4 MAPK3 MAP2K2 ATAD5 TGFB1 ERBB3 NES SOX9 OMG ALK HOXB7 H3C12 SSX1 PDGFB SST SDHAF2 MYOD1 H3-5 H3C13 PMS2 EED H3-4 NGF SDHA
CCND1 TERT PXDN PXDNL RNF135 FUS MBP EZH2 CSF1R MME MSH2 POSTN PGR UCHL1 CREB3L1 BRCA1 FGFR1 TSC1 TYR MYC CEACAM5 MYCN SDHC LATS1 MET
NTRK3 SOS2 MLH1 SHH SPRED2 STAT3 KRT7 PTCH1 FGF2 FN1 PLEK2 S100A1 IDH1 ESR1 PLEK TEFM ARSL WT1 BRCA2 PIK3C3 SEMA4F SRC COL1A1 MDK AXL
IGF1R LIMK2 RDX SMARCA4 FHDC1 OLIG2 GNAS IGF1 CSF1 BRD4 PRKACB HMGA2 PAX7 JUN SS18 AIF1 CHEK2 GAPDH ABL1 YAP1 ERBB4 SYNGAP1 PRKACA PRKACG ILF3
MAX FGF3 TBL1XR1 KDR BIRC5 AFP FGF5 DCHS1 LIMK1 HGF ATM PTPRC SSTR2 MSN MAPK1 IFNA2 FGF8 FGF4 VPS41 GNAQ FGF20 POMC SNAI2 CD274 LOX
PRX KPNB1 FGF6 CDKN1B CDH19 RALGDS FGF9 FGF22 FGF16 FGF18 FGF7 SOX2 FGF17 GAST VGLL3 FLT3 TRAF7 ARAF RB1 FGF10 TWIST1 CD44 CD8A VIP CDK6
CCL5 CFL2 H3-3A DICER1 EZR ACTB PNMT ETV6 NTRK2 IL6 MGMT RHEB IGF2 DPH2 AURKA TOP2A PDPN RPS6KB1 APOD CDC42 CFL1 AEBP2 CD4 STK11 SMARCA2
KRT20 EPAS1 CREB1 TFE3 PPP1CB CXCL12 CDKN1A CDH1 PTH CSF2 ALB MMP9 CRP FH EIF2AK3 KRT5 HSP90AB1 GSK3B CASP3 HIF1A IDH2 MTAP FOS FAF2 PARP1
GRB2 INS NFIB MMP2 PCNA FOXO1 CDKN3 SSX4B ARID1B CXCR4 SRY CD163 NCOA2 TEAD1 SSX4 HSP90AA1 USP6 L1CAM PALB2 PRL COL1A2 PHOX2B DCAF1 FOXR2 TACC1
MAG DUSP6 VASP PRR30 RUNX1 SPRY1 FOXD3 FLT1 JAK2 RASSF1 KDM6B IFNA1 TNFRSF8 PDCD4 VHL PTCH2 MB PDGFA CTLA4 SMARCE1 ROS1 PRAME MPZL1 PTK2 RPS6KA3
OR52E5 CD1A COL6A3 SUFU PLP1 RABL6 CCL2 BDNF RUNX2 DES TNF MAML3 FGFR3 GDNF ITGAM TGFA CDC73 CBLIF PAX6 RBMY1J IFNA14 CHRDL2 GLI1 IFNA17 CELF6
RHOA TNXB GLB1 GNA11 IL1B SMAD4 S100A6 IFNA16 IFNA21 SSTR5 EYA4 IFNA5 IFNA13 IFNA4 MLANA LATS2 BCL2L1 CD1E SNAI1 IFNG VIM TUBB3 IFNA7 HDAC9 FGF23
IFNA8 IFNA10 RALA IFNA6 KRT19 PLK1 DHH RSPO2 NOTCH1 ZNF444 AKT3 IGFBP1 FLCN ACR MYH14 RPTOR RARRES1 FOLH1 CD1B

Gene list: Neurofibroma
A moderately firm, benign, encapsulated tumor resulting from proliferation of SCHWANN CELLS and FIBROBLASTS that includes portions of nerve fibers. The tumors usually develop along peripheral or cranial nerves and are a central feature of NEUROFIBROMATOSIS 1, where they may occur intracranially or involve spinal roots. Pathologic features include fusiform enlargement of the involved nerve. Microscopic examination reveals a disorganized and loose cellular pattern with elongated nuclei intermixed with fibrous strands. (From Adams et al., Principles of Neurology, 6th ed, p1016). An intraneural or extraneural neoplasm arising from nerve tissues and neural sheaths. It is composed of perineurial-like fibroblasts and Schwann cells. It usually presents as a localized cutaneous lesion and less often as a circumscribed peripheral nerve mass. Patients with neurofibromatosis type 1 present with multiple masses. Neurofibromas which arise from major nerves and plexiform neurofibromas are precursor lesions to malignant peripheral nerve sheath tumors.|A moderately firm, benign, encapsulated tumor resulting from proliferation of SCHWANN CELLS and FIBROBLASTS that includes portions of nerve fibers. The tumors usually develop along peripheral or cranial nerves and are a central feature of NEUROFIBROMATOSIS 1, where they may occur intracranially or involve spinal roots. Pathologic features include fusiform enlargement of the involved nerve. Microscopic examination reveals a disorganized and loose cellular pattern with elongated nuclei intermixed with fibrous strands (MeSH). (Experimental Factor Ontology, EFO_0000622)
